# alkylglycerophosphoethanolamine phosphodiesterase activity

Organism: Bos taurus
Source: Gene Ontology annotations
Aspect: molecular function
Evidence codes: EXP inferred from experiment; IBA biological aspect of ancestor; IEA electronic annotation

Catalysis of the reaction: H2O + 1-alkyl-sn-glycero-3-phosphoethanolamine = ethanolamine + 1-alkyl-sn-glycerol 3-phosphate.

Genes annotated directly (1):
- ENPP2 (ectonucleotide pyrophosphatase/phosphodiesterase 2): enables, EXP PMID:12119361; IEA; IBA

Identifier: GO:0047391
Parent terms: is a phosphoric diester hydrolase activity
